microRNA set: cholesterol biosynthetic process via lathosterol (GO:0033490)
Species: Mus musculus
Database: miEAA, GO Annotations indirect mature

microRNAs (10):
- mmu-miR-339-5p
- mmu-miR-10b-5p
- mmu-miR-694
- mmu-miR-665-3p
- mmu-miR-3082-5p
- mmu-miR-181a-5p
- mmu-miR-10a-5p
- mmu-miR-431-5p
- mmu-miR-139-5p
- mmu-miR-669e-5p
